wdr-5.1 (WD repeat-containing protein wdr-5.1)
Caenorhabditis elegans, TransmiR v3, ChIP-seq

Level 1: binding at a predicted promoter (36):
cel-mir-243 cel-mir-1824 cel-mir-52 cel-mir-82 cel-mir-800 cel-mir-60 cel-mir-4813 cel-mir-4816 cel-mir-2218a cel-mir-8205 cel-mir-248 cel-mir-47 cel-mir-799 cel-mir-2216 cel-mir-1828 cel-mir-5595 cel-mir-8186-1 cel-mir-246 cel-mir-75 cel-mir-4938 cel-mir-249 cel-mir-8190 cel-mir-58a cel-mir-5550 cel-mir-354
cel-mir-356a cel-mir-53 cel-mir-1832a cel-mir-51 cel-mir-254 cel-mir-8192 cel-mir-4920 cel-mir-239a cel-mir-230 cel-mir-1830 cel-mir-4936

Level 2: binding at a promoter supported by high-throughput data (21):
cel-mir-54, cel-mir-64, cel-mir-36, cel-mir-392, cel-mir-2215, cel-mir-37, cel-mir-40, cel-mir-8186-2, cel-mir-65, cel-mir-39, cel-mir-55, cel-mir-59, cel-mir-229, cel-mir-73, cel-mir-38, cel-mir-35, cel-let-7, cel-mir-66, cel-mir-41, cel-mir-56, cel-mir-74
